mesoderm development
Danio rerio, Gene Ontology annotations

The process whose specific outcome is the progression of the mesoderm over time, from its formation to the mature structure. The mesoderm is the middle germ layer that develops into muscle, bone, cartilage, blood and connective tissue.

Identifier: GO:0007498
Parent terms: is a tissue development; is a animal gross anatomical part developmental process
Child terms with annotated genes: digestive tract mesoderm development (1); axial mesoderm development (5); mesoderm morphogenesis (27); paraxial mesoderm development (7); lateral mesoderm development (18); mesendoderm development (11); intermediate mesoderm development (1)
Aspect: biological process
Evidence codes: IEA electronic annotation; IEP expression pattern; IGI genetic interaction; IMP mutant phenotype

Genes annotated directly (14):
- fgf17 (fibroblast growth factor 17): involved in, IMP PMID:15196956; IEA
- rela (RELA proto-oncogene, NF-kB subunit a): acts upstream of or within, IMP PMID:15169890
- pou5f3 (POU domain, class 5, transcription factor 3): acts upstream of or within, IMP PMID:11861475
- fgfr1a (fibroblast growth factor receptor 1a): acts upstream of or within, IGI with ZFIN:ZDB-GENO-211228-1 PMID:31175226; IGI with ZFIN:ZDB-GENO-211228-4 PMID:31175226; IGI with ZFIN:ZDB-GENO-211228-5 PMID:31175226 | involved in, IEA
- msgn1 (mesogenin 1): acts upstream of or within, IEP PMID:12684777; IGI with ZFIN:ZDB-GENO-121205-13, ZFIN:ZDB-MRPHLNO-121205-1 PMID:22890044
- wnt8a (wingless-type MMTV integration site family, member 8a): acts upstream of or within, IMP PMID:11703928; IGI with ZFIN:ZDB-MRPHLNO-050509-2 PMID:15772132
- eif4g2b (eukaryotic translation initiation factor 4, gamma 2b): acts upstream of or within, IGI with ZFIN:ZDB-MRPHLNO-070929-1, ZFIN:ZDB-MRPHLNO-070929-2 PMID:17237356; IGI with ZFIN:ZDB-MRPHLNO-070929-3 PMID:17237356
- fgf8a (fibroblast growth factor 8a): acts upstream of or within, IGI with tdgf1 PMID:14651930; IGI with ZFIN:ZDB-GENO-070823-1 PMID:14711879; IGI with ZFIN:ZDB-GENO-070823-2 PMID:14711879 | involved in, IEA
- tdgf1 (teratocarcinoma-derived growth factor 1): acts upstream of or within, IGI with fgf8a PMID:14651930; IGI with ZFIN:ZDB-GENO-070823-1 PMID:14711879; IGI with ZFIN:ZDB-GENO-070823-2 PMID:14711879
- tbxta (T-box transcription factor Ta): acts upstream of or within, IGI with ZFIN:ZDB-GENO-140822-4 PMID:12091302; IGI with ZFIN:ZDB-GENO-970731-32, ZFIN:ZDB-MRPHLNO-051107-1, ZFIN:ZDB-MRPHLNO-051107-2 PMID:16162652; IMP PMID:7600949
- fgfr1b (fibroblast growth factor receptor 1b): acts upstream of or within, IGI with ZFIN:ZDB-GENO-211228-1 PMID:31175226; IGI with ZFIN:ZDB-GENO-211228-4 PMID:31175226; IGI with ZFIN:ZDB-GENO-211228-5 PMID:31175226
- zmiz2 (zinc finger, MIZ-type containing 2): acts upstream of or within, IMP PMID:25912688
- clocka (clock circadian regulator a): acts upstream of or within, IGI with smad3a PMID:28687631; IGI with ndr1 PMID:28687631
- tncb (tenascin Cb): acts upstream of or within, IEP PMID:8568519

Genes annotated directly: involved in, IEA (13):
- cdh1 (cadherin 1, type 1, E-cadherin (epithelial))
- cdh13 (cadherin 13, H-cadherin (heart))
- cdh15 (cadherin 15, type 1, M-cadherin (myotubule))
- cdh2 (cadherin 2, type 1, N-cadherin (neuronal))
- cdh28 (cadherin 28)
- cdh30 (cadherin 30)
- cdh31 (cadherin 31)
- dld (deltaD)
- fgf8b (fibroblast growth factor 8b)
- fgfr2 (fibroblast growth factor receptor 2)
- si:busm1-71b9.3 (si:busm1-71b9.3)
- si:dkey-30c15.12 (si:dkey-30c15.12)
- zmp:0000000625 (zmp:0000000625)

Further genes annotated to more specific terms (45):
- foxa2 (forkhead box A2)
- dand5 (DAN domain BMP antagonist family member 5)
- eomesa (eomesodermin homolog a)
- acvr1l (activin A receptor, type 1 like)
- mapkap1 (MAPK associated protein 1)
- tbx2b (T-box transcription factor 2b)
- gadd45aa (growth arrest and DNA damage inducible alpha a)
- vsx1 (visual system homeobox 1 homolog, chx10-like)
- quob (quattro b)
- foxh1 (forkhead box H1)
- wtip (WT1 interacting protein)
- prkci (protein kinase C, iota)
- gpr22a (G protein-coupled receptor 22a)
- apln (apelin)
- smad2 (SMAD family member 2)
- ncln (nicalin)
- aggf1 (angiogenic factor with G-patch and FHA domains 1)
- tbx16l (T-box transcription factor 16, like)
- atr (ATR checkpoint kinase)
- tll1 (tolloid-like 1)
- pitx2 (paired-like homeodomain 2)
- apela (apelin receptor early endogenous ligand)
- dact2 (dishevelled binding antagonist of beta catenin 2)
- net1 (neuroepithelial cell transforming 1)
- epha3 (eph receptor A3)
- lclat1 (lysocardiolipin acyltransferase 1)
- hoxd4a (homeobox D4a)
- osr1 (odd-skipped related transcription factor 1)
- acvr1ba (activin A receptor type 1Ba)
- nphp4 (nephronophthisis 4)
- tal1 (T-cell acute lymphocytic leukemia 1)
- atp6ap1b (ATPase H+ transporting accessory protein 1b)
- bcl9l (bcl9 like)
- rargb (retinoic acid receptor, gamma b)
- efna5b (ephrin A5b)
- septin6 (septin 6)
- erg (ETS transcription factor ERG)
- nomo (nodal modulator)
- kmt2a (lysine methyltransferase 2A)
- rock2a (rho-associated, coiled-coil containing protein kinase 2a)
- rasl11b (RAS-like, family 11, member B)
- ikzf5 (IKAROS family zinc finger 5)
- spaw (southpaw)
- smad4a (SMAD family member 4a)
- etv5a (ETS variant transcription factor 5a)
